mitochondrial electron transfer flavoprotein complex
Drosophila melanogaster, Gene Ontology annotations

A protein complex located in the mitochondrion. It contains flavin adenine dinucleotide (FAD) that, together with an acyl-CoA dehydrogenase, forms a system that oxidizes an acyl-CoA molecule and reduces ubiquinone and other acceptors in the mitochondrial electron transport system.

Identifier: GO:0017133
Parent terms: is a electron transfer flavoprotein complex; is a mitochondrial protein-containing complex; part of mitochondrial matrix
Aspect: cellular component
Evidence codes: NAS non-traceable author statement

Genes annotated directly (2):
- Etfb (Electron transfer flavoprotein beta subunit): part of, NAS PMID:15693940
- wal (walrus): part of, NAS PMID:15693940
